# RENAL PROXIMAL TUBULE

Organism: Homo sapiens
Source: Enrichr library TISSUES Curated 2025
Set type: genes or proteins expressed in a tissue or cell type
Resource: https://tissues.jensenlab.org/Search

Genes (17):
ARSL, CHMP6, CRYZ, EFHB, ENO1, FOLR2, GAL3ST1, HIKESHI, METTL1, PLCD4, PNKD, POP5, REXO2, ULK4, WARS2, WDR77, WDR83
